glucan 1,4-alpha-maltotriohydrolase activity
Candida albicans SC5314, Gene Ontology annotations

Catalysis of the hydrolysis of (1->4)-alpha-D-glucosidic linkages in amylaceous polysaccharides, to remove successive maltotriose residues from the non-reducing chain ends.

Identifier: GO:0033934
Parent terms: is a hydrolase activity, hydrolyzing O-glycosyl compounds
Aspect: molecular function
Evidence codes: IBA biological aspect of ancestor

Genes annotated directly (2):
- MAL2 (oligo-1,6-glucosidase IMA1): enables, IBA
- CAALFM_C504940WA (uncharacterized protein): enables, IBA
